Organism: Homo sapiens
Source: Harmonizome dataset GO Biological Process Annotations 2023
Set type: biological process
Association: gene-biological process associations from curated gene annotations
Measurement: association by literature curation

Genes (2):
- SULF1 (sulfatase 1)
- SULF2 (sulfatase 2)

Gene set: esophagus smooth muscle contraction
A process in which force is generated within smooth muscle tissue, resulting in a change in muscle geometry. This process occurs in the esophagus. Force generation involves a chemo-mechanical energy conversion step that is carried out by the actin/myosin complex activity, which generates force through ATP hydrolysis. The esophagus is the muscular membranous segment between the pharynx and the stomach in the upper gastrointestinal tract. (Gene Ontology, GO_0014846)
Link: http://amigo.geneontology.org/amigo/term/GO_0014846
